# Splat_418, allen brain

Organism: Homo sapiens
Source: Human Reference Atlas ASCT+B tables
Organ: allen brain
References: Siletti, Kimberly et al. 2022. "Transcriptomic diversity of cell types across the adult human brain." bioRxiv. https://doi.org/10.1101/2022.10.12.511898; https://doi.org/10.1101/2022.10.12.511898

Gene markers (2):
- RP11-964E11.3
- FEZF1 (FEZ family zinc finger 1)

Located in: hypothalamus
